# histone H4 acetyltransferase activity

Organism: Homo sapiens
Source: Gene Ontology annotations
Aspect: molecular function
Evidence codes: IBA biological aspect of ancestor; IDA direct assay; IEA electronic annotation; IMP mutant phenotype; NAS non-traceable author statement

Catalysis of the reaction: acetyl-CoA + histone H4 = CoA + acetyl-histone H4.

Genes annotated directly (11):
- ATF2 (activating transcription factor 2): enables, IDA PMID:10821277
- EP300 (EP300 lysine acetyltransferase): enables, IDA PMID:10821277; IDA (occurs in chromatin; has input CDKN1A) PMID:12609999; IMP PMID:16325578
- HAT1 (histone acetyltransferase 1): enables, IBA
- ING3 (inhibitor of growth family member 3): contributes to, IDA PMID:16387653
- KAT5 (lysine acetyltransferase 5): enables, IDA PMID:10966108; IEA
- KAT7 (lysine acetyltransferase 7): enables, IDA PMID:24065767; IBA; IEA
- KAT8 (lysine acetyltransferase 8): enables, IDA PMID:27382063
- NAA40 (N-alpha-acetyltransferase 40, NatD catalytic subunit): enables, IDA PMID:25619998; IEA; IBA
- NAA50 (N-alpha-acetyltransferase 50, NatE catalytic subunit): enables, IDA PMID:19744929
- NAA60 (N-alpha-acetyltransferase 60, NatF catalytic subunit): enables, IDA PMID:21981917
- USP22 (ubiquitin specific peptidase 22): contributes to, IDA PMID:18206973

Complexes and other annotated entities (3):
- Nuclear histone-HAT1-associated multichaperone complex, ASF1A variant: enables, NAS PMID:30177573
- NuA4 histone acetyltransferase complex: enables, IDA PMID:27153538
- Nuclear histone-HAT1-associated multichaperone complex, ASF1B variant: enables, NAS PMID:30177573

Further genes annotated to more specific terms (8):
- BRD1 (bromodomain containing 1)
- BRPF1 (bromodomain and PHD finger containing 1)
- BRPF3 (bromodomain and PHD finger containing 3)
- ING4 (inhibitor of growth family member 4)
- JADE1 (jade family PHD finger 1)
- JADE2 (jade family PHD finger 2)
- KAT6A (lysine acetyltransferase 6A)
- MEAF6 (MYST/Esa1 associated factor 6)

Identifier: GO:0010485
Synonyms: H4 histone acetylase activity; H4 histone acetyltransferase activity
Parent terms: is a histone acetyltransferase activity
Child terms with annotated genes: histone H4K5 acetyltransferase activity (11); histone H4K8 acetyltransferase activity (11); histone H4K12 acetyltransferase activity (11); histone H4K16 acetyltransferase activity (4)
